Organism: Dictyostelium discoideum
Source: Gene Ontology annotations
Aspect: molecular function
Evidence codes: IBA biological aspect of ancestor

Genes annotated directly (1):
- mfeB (hypothetical protein): enables, IBA

GO term: (3R)-3-hydroxyacyl-CoA dehydrogenase (NAD+) activity
Catalysis of the reaction: a (3R)-3-hydroxyacyl-CoA + NAD+ = a 3-oxoacyl-CoA + NADH + H+.
Identifier: GO:0106386
Synonyms: (3R)-hydroxyacyl-CoA dehydrogenase (NAD) activity; (3R)-hydroxyacyl-CoA dehydrogenase (NAD+) activity
Parent terms: is a oxidoreductase activity, acting on the CH-OH group of donors, NAD or NADP as acceptor
